Set: intrinsic apoptotic signaling pathway
Species: Homo sapiens
Database: Harmonizome dataset GO Biological Process Annotations 2025
Description: A series of molecular signals in which an intracellular signal is conveyed to trigger the apoptotic death of a cell. The pathway starts with reception of an intracellular signal (e.g. DNA damage, endoplasmic reticulum stress, oxidative stress etc.), and ends when the execution phase of apoptosis is triggered. The intrinsic apoptotic signaling pathway is crucially regulated by permeabilization of the mitochondrial outer membrane (MOMP). (Gene Ontology, GO_0097193)
Link: http://amigo.geneontology.org/amigo/term/GO:0097193
Set type: biological process
Association: gene-biological process associations from curated gene annotations
Measurement: association by literature curation

Genes (116):
- CASP6 (caspase 6)
- TP53 (tumor protein p53)
- PPP1R13B (protein phosphatase 1 regulatory subunit 13B)
- PRODH (proline dehydrogenase 1)
- CEBPB (CCAAT enhancer binding protein beta)
- PYCARD (PYD and CARD domain containing)
- MOAP1 (modulator of apoptosis 1)
- QRICH1 (glutamine rich 1)
- LGALS12 (galectin 12)
- POU4F2 (POU class 4 homeobox 2)
- HIPK2 (homeodomain interacting protein kinase 2)
- HINT1 (histidine triad nucleotide binding protein 1)
- ARL6IP5 (ARF like GTPase 6 interacting protein 5)
- HTRA2 (HtrA serine peptidase 2)
- CARD8 (caspase recruitment domain family member 8)
- MSH6 (mutS homolog 6)
- CASP9 (caspase 9)
- BAX (BCL2 associated X, apoptosis regulator)
- CUL4A (cullin 4A)
- JMY (junction mediating and regulatory protein, p53 cofactor)
- BAG6 (BAG cochaperone 6)
- LOC122513141
- NLRP1 (NLR family pyrin domain containing 1)
- HIC1 (HIC ZBTB transcriptional repressor 1)
- CD24 (CD24 molecule)
- DDX5 (DEAD-box helicase 5)
- PML (PML nuclear body scaffold)
- CASP4 (caspase 4)
- REXO2 (RNA exonuclease 2)
- BCL2L10 (BCL2 like 10)
- PDPK1 (3-phosphoinositide dependent protein kinase 1)
- BCL2 (BCL2 apoptosis regulator)
- TMEM117 (transmembrane protein 117)
- IKBKE (inhibitor of nuclear factor kappa B kinase subunit epsilon)
- BCL2L11 (BCL2 like 11)
- CASP3 (caspase 3)
- BCL2L1 (BCL2 like 1)
- RRP8 (ribosomal RNA processing 8)
- DNAJC10 (DnaJ heat shock protein family (Hsp40) member C10)
- BRSK2 (BR serine/threonine kinase 2)
- ITPR1 (inositol 1,4,5-trisphosphate receptor type 1)
- DDX3X (DEAD-box helicase 3 X-linked)
- BNIP3 (BCL2 interacting protein 3)
- SELENOK (selenoprotein K)
- BCL2A1 (BCL2 related protein A1)
- ATF4 (activating transcription factor 4)
- ERN2 (endoplasmic reticulum to nucleus signaling 2)
- TMEM238L (transmembrane protein 238 like)
- BCL2L2 (BCL2 like 2)
- SIVA1 (SIVA1 apoptosis inducing factor)
- DIABLO (diablo IAP-binding mitochondrial protein)
- DAB2IP (DAB2 interacting protein)
- CIDEB (cell death inducing DFFA like effector b)
- AIFM1 (apoptosis inducing factor mitochondria associated 1)
- IFI6 (interferon alpha inducible protein 6)
- LAPTM5 (lysosomal protein transmembrane 5)
- CASP2 (caspase 2)
- CUL3 (cullin 3)
- IFI27 (interferon alpha inducible protein 27)
- TOPORS (TOP1 binding arginine/serine rich protein, E3 ubiquitin ligase)
- STK24 (serine/threonine kinase 24)
- GSKIP (GSK3B interacting protein)
- TNFRSF10B (TNF receptor superfamily member 10b)
- DDIT3 (DNA damage inducible transcript 3)
- BOK (BCL2 family apoptosis regulator BOK)
- ATM (ATM serine/threonine kinase)
- PPP1R15A (protein phosphatase 1 regulatory subunit 15A)
- ZNF622 (zinc finger protein 622)
- ERO1A (endoplasmic reticulum oxidoreductase 1 alpha)
- CDPF1 (cysteine rich DPF motif domain containing 1)
- BBC3 (BCL2 binding component 3)
- CNRIP1 (cannabinoid receptor interacting protein 1)
- TNFRSF1B (TNF receptor superfamily member 1B)
- PRKCD (protein kinase C delta)
- CUL1 (cullin 1)
- PMAIP1 (phorbol-12-myristate-13-acetate-induced protein 1)
- HIP1R (huntingtin interacting protein 1 related)
- TP73 (tumor protein p73)
- CUL2 (cullin 2)
- TANK (TRAF family member associated NFKB activator)
- FNIP2 (folliculin interacting protein 2)
- PRKDC (protein kinase, DNA-activated, catalytic subunit)
- ERN1 (endoplasmic reticulum to nucleus signaling 1)
- CYP1B1 (cytochrome P450 family 1 subfamily B member 1)
- ABL1 (ABL proto-oncogene 1, non-receptor tyrosine kinase)
- ATP2A3 (ATPase sarcoplasmic/endoplasmic reticulum Ca2+ transporting 3)
- CLU (clusterin)
- CYCS (cytochrome c, somatic)
- BAD (BCL2 associated agonist of cell death)
- E2F1 (E2F transcription factor 1)
- POU4F1 (POU class 4 homeobox 1)
- MLLT11 (MLLT11 transcription factor 7 cofactor)
- TRIB3 (tribbles pseudokinase 3)
- TP53BP2 (tumor protein p53 binding protein 2)
- CHEK2 (checkpoint kinase 2)
- MYBBP1A (MYB binding protein 1a)
- CHAC1 (ChaC glutathione specific gamma-glutamylcyclotransferase 1)
- BRCA1 (BRCA1 DNA repair associated)
- UACA (uveal autoantigen with coiled-coil domains and ankyrin repeats)
- APAF1 (apoptotic peptidase activating factor 1)
- STK11 (serine/threonine kinase 11)
- MAP3K5 (mitogen-activated protein kinase kinase kinase 5)
- ATP2A1 (ATPase sarcoplasmic/endoplasmic reticulum Ca2+ transporting 1)
- PDK2 (pyruvate dehydrogenase kinase 2)
- IFI27L2 (interferon alpha inducible protein 27 like 2)
- CUL5 (cullin 5)
- ZNF385B (zinc finger protein 385B)
- EPHA2 (EPH receptor A2)
- FHIT (fragile histidine triad diadenosine triphosphatase)
- HSPE1 (heat shock protein family E (Hsp10) member 1)
- IFI27L1 (interferon alpha inducible protein 27 like 1)
- MCL1 (MCL1 apoptosis regulator, BCL2 family member)
- SCN2A (sodium voltage-gated channel alpha subunit 2)
- BAK1 (BCL2 antagonist/killer 1)
- IFI16 (interferon gamma inducible protein 16)
- RNF186 (ring finger protein 186)
